microRNA set: interleukin-1 receptor antagonist activity (GO:0005152)
Species: Mus musculus
Database: miEAA, GO Annotations indirect mature

microRNAs (4):
mmu-miR-125a-5p, mmu-miR-125b-5p, mmu-miR-351-5p, mmu-miR-670-5p
